Organism: Danio rerio
Source: Gene Ontology annotations
Aspect: biological process
Evidence codes: IEA electronic annotation

Genes annotated directly: involved in, IEA (6):
rrm2 uckl1a cad si:ch211-243j20.2 rrm2b uckl1b

Further genes annotated to more specific terms (257):
acaca, acacb, aclya, aclyb, acot11a, acot11b, acot16, acot17, acot18, acot20, acot21, acot22, acot23, acot7, acot9.1, acsl3a, acsl5, acss1, acss2, acss2l, ada, ada2a, ada2b, adcy1b, adcy2a,
adcy2b, adcy3a, adcy3b, adcy5, adcy6a, adcy6b, adcy7, adcy9a, adcy9b, adi1, adpgk2, adsl, adss1, adss2, adss2l, afmid, ahcy, ak1, ak2, ak3, ak9, aldob, aldoca, aldocb, ampd2a,
ampd2b, ampd3a, apip, aspdh, atp5f1c, atp5f1e, atp5mf, atp6v1ab, becn1, ccdc18, cdaa, cdadc1, cgasa, cmah, cmpk1, cmpk2, cnp, cps1, ctps1a, ctps1b, dcakd, dck, dguok, dnph1, dpyda,
dpydb, dtymk, elovl1b, elovl6, elovl7a, eno1a, eno4, enoph1, entpd2a.2, entpd2b, entpd4, entpd5a, entpd8, exosc2, fcsk, fitm2, flad1, fpgt, g6pd, gapdh, gc2, gck, gfus.3, gmds, gmppaa,
gmppab, gmppb, gmps, gne, gpia, gpib, gucy1a2, gucy1b2, gucy2ca, gucy2cb, gucy2d, gucy2f, gucy2g, guk1a, h6pd, haao, hddc2, hkdc1, hmgcra, hmgcrb, hmgcs1, impdh1a, impdh1b, impdh2, insra,
itpa, kmo, kynu, macrod1, macrod2, mapda, mdh1aa, mdh1b, mri1, mrpl24, mt-atp8, mtap, mvda, nadk2, nampt1, nampt2, nampt3.1, nampt3.2, nampt4.1, naprt, naxd, naxe, nme2a, nme2b.1, nme3,
nme4, nme5, nme6, nme7, nme9, nmnat1, nmnat2, nmnat3, nppa, nppb, nppc, npr1a, npr1b, npr2, nt5c1aa, nt5c1ab, nt5c1bb, nt5c2a, nt5c2b, nt5e, nudt1, nudt15, nudt17, nudt18, nudt3b,
nudt4a, nudt7, opa1, paics, pank1a, pank2, pank4, papss2b, parga, pargl, pde2a, pde4a, pde4bb, pde8b, pde9ac, pdha1a, pdha1b, pdhx, pfas, pfkla, pfklb, pfkmb, pfkpa, pfkpb, pgam1b,
pgd, pgls, pkma, pkmb, pmm1, pnp4a, pnp6, ppcdc, prpsap1, prtfdc1a, ran, rfk, rrm1, samhd1a, sarm1, shpk, si:cabz01112025.1, si:ch211-132f19.7, si:ch211-140m22.7, si:ch73-236c18.8, si:ch73-236c18.9, si:dkey-206f10.1, si:dkey-219c10.4, si:dkey-21c1.4, si:dkey-22n8.3,
si:dkey-261j15.2, si:dkey-37g12.1, si:dkey-97m3.1, slc25a13, slc25a22a, slc25a22b, suclg2, tgds, tk2, tkta, tpi1a, tpi1b, ttr, tymp, uap1, uap1l1, uck1, uck2a, uck2b, uggt1, uggt2, ugp2a, ugp2b, umps, uox,
upp1, uraha, urahb, uxs1, wu:fc97h11, xdh, zgc:103586

GO term: nucleobase-containing small molecule metabolic process
The cellular chemical reactions and pathways involving a nucleobase-containing small molecule: a nucleobase, a nucleoside, or a nucleotide.
Identifier: GO:0055086
Synonyms: nucleobase, nucleoside and nucleotide metabolism
Parent terms: is a nucleobase-containing compound metabolic process; is a small molecule metabolic process
Child terms with annotated genes: nucleoside phosphate metabolic process (239); nucleobase metabolic process (17); nucleoside metabolic process (22); nucleobase-containing small molecule biosynthetic process (6); nucleobase-containing small molecule catabolic process (7)
